Relations of Homo sapiens ZNF382 in MSigDB transcription factor motif sets, through Pathway Commons

ZNF382 has its expression controlled by NRF1.